Organism: Homo sapiens
Source: Harmonizome dataset DISEASES Text-mining Gene-Disease Association Evidence Scores
Set type: disease
Association: gene-disease associations from automated text-mining of biomedical literature
Measurement: association by text-mining

Genes (268):
FUS, MDM2, CDK4, DDIT3, CLEC18C, CLEC18A, EWSR1, TSPAN31, HMGA2, CD34, PLAG1, YEATS4, CTAG1A, TP53, CTAG1B, SRSF10, ZFTA, AMDHD1, IPO9, TARDBP, CREB3L2, FLI1, CD68, MRTFB, HELB,
PTPRQ, PYROXD2, TAF15, PPARG, OTUB2, CALD1, DNPH1, ATF1, PAWR, FGF11, ARHGEF1, SMUG1, CDKN2A, OTUB1, ZIC1, CPM, NUP107, TLCD3A, MYOG, ETV1, RCBTB2, NPM3, NNAT, CDK19, MCF2,
EIF3M, MLANA, MFHAS1, DMRT2, EPHA5, LSM4, BCL2L13, MB, IGF1R, TRIM71, HBA1, EI24, AMOT, MIR190A, DLEU1, HBA2, STRBP, MIB1, NR4A3, CREB3L3, FRS2, TSFM, CHMP2B, MKNK2, NCOA2,
SOX21, PTPRR, PPP1CC, PTK7, MAGEA9, MAGEA9B, DNM3, ACRBP, LPCAT3, FGF13, PRRX1, PRCC, MDM4, LPP, NAV3, HRAS, PRAME, TSPAN1, NFKBIZ, CREB3L4, PDGFRA, SPEG, THRSP, DYRK2, FGF14,
PPP1CA, ENO2, HOXC13, ANG, FOXL1, PRRC2A, CD99, PPP2CA, IFI44, CDO1, PRG1, DLGAP5, SS18, CALB2, NF1, MCRIP2, APPL1, IER3, RB1, RAD51B, F8, SEMA4A, KRT75, YWHAH, PPARA,
DIO3, YBX1, SREBF1, TOP2A, ATP2A2, ECT2, PIK3CA, ANGPTL2, FBLN2, MTOR, TIMD4, CILK1, FOXO4, GNS, CTSC, PKP1, FLT1, ATF6, SCYL1, PAX7, PML, MIR145, NBPF8, LIPE, RCBTB1,
TNFRSF10B, NAB2, TCF12, CFD, COL14A1, MYOD1, THBS1, MSH2, NCAM1, ST13, FABP4, TPD52, CTAG2, POLB, CD248, SYT1, ESR1, OGA, LPL, HMGB2, AXL, MUC4, ESM1, AKT1, JUN,
ZNF217, TSPAN8, TGFBR3, AKT2, CLIP1, SOD2, C9orf72, PRC1, PDCD1LG2, PSMD10, BCL11B, BAGE2, BCL2A1, TLE1, ZHX2, MYC, CSN1S1, MMP2, LYZ, WT1, CYS1, REST, NR0B1, MIR214, ALK,
TERT, SCARB2, PTER, DDR2, RIPK2, PCSK1, PDGFB, CEBPB, AMBP, ARPP21, AKAP13, PAX3, SNAP23, NUP98, VAV1, MAGEA1, SRSF2, S100P, AGO2, COL11A2P1, COL11A2, MYF5, YARS1, RBL2, JUND,
IL24, HTN3, JMJD6, CEBPZ, COL1A1, SELENBP1, SMARCB1, CNOT2, ZKSCAN7, ITM2B, MAGEA3, SERPINE2, MPO, TRIM37, SULT2B1, ACTN4, PCNA, HNRNPDL, PRG4, HJV, PVALB, ANO1, TPM3, HNRNPC, ETV4,
DLK1, MARS1, NEBL, MNX1, FGF8, CHI3L1, MSX1, TUBA1A, CCND3, AURKA, PLIN2, CCND2, F2R, EIF4EBP1, PIDD1, E2F4, FOXO1, ESAM

Set: liposarcoma
A malignant lipomatous neoplasm that arises in fat cells in deep soft tissue retroperitoneum.. A malignant tumor derived from primitive or embryonal lipoblastic cells. It may be composed of well-differentiated fat cells or may be dedifferentiated: myxoid (LIPOSARCOMA, MYXOID), round-celled, or pleomorphic, usually in association with a rich network of capillaries. Recurrences are common and dedifferentiated liposarcomas metastasize to the lungs or serosal surfaces. (From Dorland, 27th ed; Stedman, 25th ed)|A usually painless malignant tumor that arises from adipose tissue. Microscopically, it may contain a spectrum of neoplastic adipocytes ranging from lipoblasts to pleomorphic malignant adipocytes. Representative morphologic variants include: well differentiated, dedifferentiated, pleomorphic, and myxoid/round cell liposarcoma. The metastatic potential is higher in less differentiated tumors. (Experimental Factor Ontology, EFO_0000569)
